Organism: Xenopus tropicalis
Source: Alliance of Genome Resources disease annotations
Evidence codes: IEA electronic annotation

Associated genes (1):
- znfx1 (zinc finger NFX1-type containing 1): implicated via orthology, IEA based on ZNFX1 (Hsa)

Disease: immunodeficiency 91
A primary immunodeficiency disease that is characterized by both immunodeficiency and recurrent infections, often to viruses or mycobacteria, as well as by hyperinflammation with systemic involvement and that has material basis in homozygous or compound heterozygous mutation in the ZNFX1 gene on chromosome 20q13.
Identifier: DOID:0061061
Synonyms: IMD91; immunodeficiency 91 and hyperinflammation
Parent terms: is a autosomal recessive disease; is a primary immunodeficiency disease
